Set: PMC10358203-CAM4-12-14851-s002.xlsx-Up GO2Protein-Gene Name
Species: Homo sapiens
Database: Enrichr library Rummagene signatures
Study: PMC10358203
Set type: gene sets mined from supplementary tables of open-access papers
Resource: https://rummagene.com/

Labelled up (627):
ABR, ACLY, ACSS2, ACTB, ACTG1, ADAM9, AGPS, AHNAK, AHNAK2, AHR, AKAP12, AKAP13, AKAP5, AKR1C1, AKR1C2, AKR1C3, AKR1C4, AKR1D1, ALDH3B1, ALDOA, ALG9, ALOX5, AMACR, AMPD3, ANP32A,
ANP32B, ANP32CP, ANTXR1, ANXA1, ANXA11, ANXA2, ANXA2P2, ANXA3, ANXA4, ANXA5, AP5Z1, APBB1IP, APEX1, APMAP, ARFIP2, ARHGAP1, ARHGDIA, ARHGDIB, ARHGEF5, ARIH1, ARL2BP, ARPC1B, ASCC1, ASCC3, ATG7,
ATP8A1, ATXN2L, BAZ1B, BAZ2A, BCL2, BICC1, BLM, BLVRA, BMS1, BOD1L1, BORCS5, BPI, BRD3, BRD4, BUD31, BZW2, CAD, CALU, CAMK1D, CAMP, CAPG, CAPN1, CASC3, CASP1, CBX1,
CBX5, CBX6, CCDC86, CCDC9B, CCNK, CCZ1, CCZ1B, CD180, CD63, CDC23, CDC42BPG, CDH6, CDK9, CDS2, CEP170, CERT1, CETN2, CHD2, CHMP4B, CHMP4BP1, CIAPIN1, CKAP4, CMAS, CNOT7, CNOT9,
COBL, COLGALT1, CORO1A, CRYAB, CSK, CTNNBL1, CTSD, CTSG, CTSZ, CYBB, CYRIB, DCAF1, DCK, DCP1A, DCTPP1, DDB2, DDHD2, DDR1, DDX17, DDX21, DDX47, DDX5, DDX50, DEK, DHX15,
DHX38, DHX58, DIS3, DKC1, DNAJC1, DNAJC8, DNM1, DOCK11, DPYD, DSC2, DUSP3, DVL2, EDC4, EEF2, EFTUD2, EGFR, EIF4A1, EIF4ENIF1, ELANE, ELMOD2, ELOVL1, ENDOD1, ENO2, EPB41L2, EPDR1,
ERAP1, ERGIC3, ERO1A, ESYT1, ESYT2, ETV6, EVL, EVPL, EWSR1, EXOC1, EXOC4, EXOSC1, FAM50A, FAU, FBXO22, FCER1G, FCGR3A, FCGR3B, FCGRT, FERMT3, FGF2, FHL1, FKBP9, FLII, FLOT1,
FLOT2, FOXK1, FUBP1, FUT8, GAA, GALNT11, GALNT4, GAR1, GBP1, GBP2, GBP3, GCA, GLRX3, GPNMB, GRB7, GRN, GRWD1, GSDME, GTF2E1, GTF2I, GTF3C2, GTF3C3, GUCY1A1, GUCY1B1, H1-0,
H1-10, H1-2, H1-3, H1-5, H2AC25, H2AC4, H2AC8, H2AX, H2AZ2, H3C13, H3C14, H3C15, HDAC2, HDGF, HEATR6, HK3, HLA-DMB, HLA-DQB1, HLA-DQB2, HLA-DRA, HM13, HMGA1, HMGA2, HMGB1, HMGB2,
HMGB3, HMGN1, HNRNPA1, HNRNPA1L2, HNRNPA1L3, HNRNPAB, HNRNPC, HNRNPCL1, HNRNPCL2, HNRNPCL4, HNRNPD, HNRNPF, HNRNPL, HNRNPM, HNRNPR, HNRNPU, HOOK1, HP1BP3, HTATIP2, HVCN1, IFI30, IGF2BP2, IKBIP, IL18, IL4I1,
ILF3, IRF5, IRX5, ITGA3, ITGAL, ITGAM, ITGAX, ITGB2, ITGB4, ITGB5, ITGB8, ITPR3, JAK1, JPT1, JUNB, KCTD12, KDM3B, KHDRBS3, KIF2A, KPNB1, KRR1, KRT18, LAIR1, LAIR2, LBR,
LCP1, LCP2, LEMD2, LEO1, LEPROT, LIG3, LIPA, LMNA, LMNB1, LMTK2, LPCAT1, LRRC59, LRRFIP1, LRRFIP2, LRRK2, LRRN4, LRWD1, LSM4, LSM5, LSM6, LTF, LUC7L2, LUC7L3, LYN, MACROH2A1,
MACROH2A2, MAML1, MAP2K6, MAP3K5, MAPKAPK3, MARCKS, MAX, MBD1, MBOAT7, MCM2, MCM3, MCM6, MCU, MDK, MET, METTL16, MICU2, MID1, MMP9, MNDA, MORF4L2, MPG, MPO, MSI2, MTA1,
MTPN, MVP, MYBBP1A, MYDGF, MYO1D, MYO5B, MYO9B, MYOF, NAA10, NAA15, NAA25, NAMPT, NASP, NCBP3, NCDN, NCEH1, NCF4, NCKAP1L, NDRG3, NELFCD, NFIA, NHP2, NIBAN1, NLGN2, NNMT,
NOLC1, NOM1, NOP56, NOP58, NOP9, NPEPPS, NPTN, NRM, NSMCE3, NTHL1, NUB1, NUCKS1, NUCLEOLIN, NUDC, NUFIP2, NUTF2, OAS3, OGT, OSBPL10, P4HB, PA2G4, PAPOLA, PARP4, PARP9, PBRM1,
PCBP2, PCNA, PCNP, PCYT1A, PDGFA, PDIA4, PDXDC1, PDXDC2P, PFKP, PFN1, PGM2L1, PHF12, PHIP, PIGR, PITPNM1, PKD2, PKM, PLCD3, PLEKHH2, PLIN3, PLOD2, PLOD3, PLXNA1, PM20D2, PML,
POC1B-GALNT4, POGLUT2, POLR1G, POLR2E, POLR3B, PON2, PPFIBP1, PPIC, PPID, PPIL2, PPIP5K1, PPM1G, PPP1R14B, PPP1R8, PPP1R9A, PPP6R3, PPRC1, PPT1, PRMT1, PRPF38B, PRPF6, PRTN3, PSMB10, PSMB9, PTBP3,
PTCD1, PTGFRN, PTMS, PTPN1, PTPN18, PTPN6, PTPRC, PURB, PYCARD, PYGB, PYGL, PYHIN1, QRICH1, RAB11FIP2, RAB31, RAB3D, RAB3IP, RAB6B, RALY, RAVER1, RB1, RBBP4, RBM15, RBM15B, RBM19,
RBM28, RBM3, RBM39, RBMX, RBPMS, RCC1, RECQL, RFX5, RHEB, RIMOC1, RIN2, RMI2, RNF20, RNF213, RPA1, RPGRIP1, RPL11, RPL23A, RPL26, RPL26L1, RPL27, RPL28, RPL29, RPL31, RPL32,
RPL36A, RPL4, RPL6, RPLP0, RPLP0P6, RPLP1, RPLP2, RPRD1B, RPS15, RPS24, RPS5, RPS9, RSL1D1, RUVBL1, S100A10, S100A11, S100A6, S100A8, S100A9, SAE1, SAMHD1, SART3, SASH3, SCIN, SCRN1,
SEC24D, SELENOH, SEPTIN11, SEPTIN7, SEPTIN9, SERPINB1, SERPINB9, SET, SETSIP, SF3B3, SF3B4, SF3B5, SF3B6, SFN, SFPQ, SIPA1, SIRPA, SLC27A3, SLC75A1, SMAD5, SMARCA1, SMARCA5, SMARCD1, SNRPD3, SNU13,
SOAT1, SON, SOSTDC1, SP100, SPAG7, SPATS2L, SPTLC1, SRI, SRPRA, SRRM1, SRSF1, SRSF2, SRSF3, SRSF9, SSH3, SSRP1, STAT1, STAT6, STAU1, STK3, STK4, STMN2, STT3B, SUMO1, SUPT16H,
SVIL, SYNCRIP, SYNE2, TAP1, TAP2, TAPBP, TARDBP, TAX1BP1, TAX1BP3, TBC1D5, TBXAS1, TCEA1, TCOF1, TFRC, TGM2, THOC3, THUMPD1, TKT, TLK2, TMED3, TMED5, TMEM102, TMEM176B, TMEM43, TMPO,
TMSB4X, TNFRSF12A, TOP1, TOP2B, TOR4A, TPBG, TPK1, TRAF2, TRAM1, TRIM25, TRIM66, TRIOBP, TRRAP, TSC22D1, TSR1, TSSK4, TUBB, TUBB4A, TWF2, TXNDC12, TXNIP, TYMP, U2AF2, UBA3, UBAP2L,
UBE2I, VAV1, VKORC1, WDR18, WDR19, WDR33, XPC, XPO5, XRCC1, XRCC5, XRCC6, YBX3, YTHDF3, YWHAE, YWHAG, YWHAH, YWHAQ, YWHAZ, YY1, ZBTB20, ZFP91, ZHX2, ZMAT2, ZNF185, ZNF207,
ZNF385B, ZNF768
